metanephric distal tubule development
Homo sapiens, Gene Ontology annotations

The process whose specific outcome is the progression of the metanephric distal tubule over time, from its formation to the mature structure. The metanephric distal tubule is a metanephric nephron tubule that begins at the metanephric macula densa and extends to the metanephric connecting tubule.

Identifier: GO:0072235
Parent terms: is a distal tubule development; is a metanephric nephron tubule development
Child terms with annotated genes: metanephric distal convoluted tubule development (5); metanephric thick ascending limb development (2); metanephric distal tubule morphogenesis (1)
Aspect: biological process
Evidence codes: IEP expression pattern

Genes annotated directly (1):
- PKD2 (polycystin 2, transient receptor potential cation channel): involved in, IEP PMID:11891195

Further genes annotated to more specific terms (6):
CALB1, PKD1, PAX8, PAX2, POU3F3, UMOD
